bile acid transmembrane transporter activity (GO:0015125)
Homo sapiens, miEAA, GO Annotations indirect mature

microRNAs (112):
- hsa-let-7a-5p
- hsa-let-7b-5p
- hsa-let-7c-5p
- hsa-let-7d-5p
- hsa-let-7e-5p
- hsa-let-7f-5p
- hsa-let-7g-5p
- hsa-let-7i-5p
- hsa-miR-106b-5p
- hsa-miR-1237-5p
- hsa-miR-1266-3p
- hsa-miR-1275
- hsa-miR-1277-5p
- hsa-miR-1306-5p
- hsa-miR-132-3p
- hsa-miR-138-2-3p
- hsa-miR-142-5p
- hsa-miR-1470
- hsa-miR-1538
- hsa-miR-181a-5p
- hsa-miR-181b-5p
- hsa-miR-181c-5p
- hsa-miR-181d-5p
- hsa-miR-187-5p
- hsa-miR-188-3p
- hsa-miR-1908-5p
- hsa-miR-190a-3p
- hsa-miR-192-3p
- hsa-miR-196a-5p
- hsa-miR-212-3p
- hsa-miR-218-5p
- hsa-miR-221-3p
- hsa-miR-222-3p
- hsa-miR-26b-5p
- hsa-miR-3074-5p
- hsa-miR-3121-5p
- hsa-miR-3177-5p
- hsa-miR-3180
- hsa-miR-3180-3p
- hsa-miR-3196
- hsa-miR-32-5p
- hsa-miR-329-3p
- hsa-miR-335-5p
- hsa-miR-33a-5p
- hsa-miR-340-5p
- hsa-miR-362-3p
- hsa-miR-382-5p
- hsa-miR-3927-3p
- hsa-miR-3935
- hsa-miR-3936
- hsa-miR-3941
- hsa-miR-4259
- hsa-miR-4282
- hsa-miR-4287
- hsa-miR-4302
- hsa-miR-4307
- hsa-miR-4433a-3p
- hsa-miR-4433b-3p
- hsa-miR-4457
- hsa-miR-4458
- hsa-miR-4469
- hsa-miR-4488
- hsa-miR-449b-3p
- hsa-miR-4500
- hsa-miR-4639-3p
- hsa-miR-4645-5p
- hsa-miR-4665-5p
- hsa-miR-4667-3p
- hsa-miR-4673
- hsa-miR-4685-3p
- hsa-miR-4697-5p
- hsa-miR-4700-3p
- hsa-miR-4706
- hsa-miR-4745-3p
- hsa-miR-4749-5p
- hsa-miR-4789-3p
- hsa-miR-4789-5p
- hsa-miR-4799-5p
- hsa-miR-484
- hsa-miR-495-5p
- hsa-miR-5011-5p
- hsa-miR-5089-3p
- hsa-miR-511-5p
- hsa-miR-5189-3p
- hsa-miR-532-3p
- hsa-miR-548v
- hsa-miR-5590-3p
- hsa-miR-577
- hsa-miR-603
- hsa-miR-640
- hsa-miR-6504-3p
- hsa-miR-6507-3p
- hsa-miR-663a
- hsa-miR-6720-3p
- hsa-miR-6751-5p
- hsa-miR-6787-5p
- hsa-miR-6803-5p
- hsa-miR-6807-5p
- hsa-miR-6816-5p
- hsa-miR-6831-5p
- hsa-miR-6846-5p
- hsa-miR-6848-5p
- hsa-miR-6856-3p
- hsa-miR-6867-3p
- hsa-miR-7109-5p
- hsa-miR-7113-3p
- hsa-miR-7151-3p
- hsa-miR-7152-5p
- hsa-miR-8485
- hsa-miR-92a-3p
- hsa-miR-92b-3p
- hsa-miR-98-5p
